Transcription factor: SMAD5 (SMAD family member 5)
Species: Homo sapiens
Database: ChEA3 tissue library, osteoblast
Content: genes co-expressed with the factor in samples of this tissue

Co-expressed genes (300):
SP3, APPL1, CAND1, PHIP, RBM12B, RIF1, PDS5A, NRIP1, MATR3, ANGEL2, CEP350, ZNF148, CNOT6L, OTULIN, MED13, ARID2, MKLN1, RSBN1, CEP295, PCM1, N4BP2, CEP85L, ARL5A, ZYG11B, KCNIP4,
ALMS1, SMAD4, STAG2, SMARCAD1, ZSCAN23, ANKRD18EP, SMCHD1, RO60, ERCC6L2, DENND4C, TNKS, XRN1, ZBTB41, TAOK1, PYGO1, MIB1, NUP133, LINS1, REST, SPIN1, RAP2A, UBR5, FRYL, ZZZ3, C2orf69,
ZNF678, ZNF292, PALS2, NPAT, FRS2, BAG5, USP34, TENT2, CHD1, MAP3K2, ZFP30, ASB7, ATG2B, TDRD3, ZNF354C, SOCS6, LRRC58, SHPRH, CASD1, ZMYM4, KDM5A, RLIM, MYO9A, BNIP2, FBXO28,
XPO4, CSNK1G3, RLF, TRIM33, HECTD1, ZNF782, ATL3, CSNK1A1, LTN1, RP11-484L7.2, TTC21B, ALG10B, CCNT1, BNC2, BRWD1, ZBTB33, KIAA1143, ELK4, USP24, TRAPPC8, PTAR1, ZMYM1, DCP2, RAPGEF6, CEP192,
TECRL, EPC2, KMT2C, MIER1, PAFAH1B2, WASHC4, STAG1, UBE3A, CENPC, PHF3, RNF169, PDE7A, ZNF845, SETX, RSBN1L, PDS5B, RESF1, PRDM5, THUMPD1, RICTOR, PUS7L, ICE1, RBM12, EDRF1, SMG1,
FBXO21, ZNF484, SIRT1, DMXL1, ATMIN, LRBA, TMEM64, KIF27, FER, GCSAML, KCTD3, POU2F1, PBRM1, JMJD1C, BLTP3B, ZC2HC1A, DENND1B, TMED8, CUL5, USP45, PIBF1, TOGARAM1, ARHGAP12, ANKRD36, ZNF252P,
ARIH1, SBNO1, SBF2, TET2, ASH1L, ZNF510, UBXN7, KLHL15, ATAD2B, USP9X, SIKE1, ELF2, NBAS, GAPVD1, PKN2, DIS3, ZBTB37, BIRC6, S100PBP, ZNF652, SLK, AC092881.1, CYSLTR2, ANKRD36C, SPOPL,
HAPSTR1, ZNF254, BLTP1, ACAP2, RUFY2, SNX13, STXBP4, CSDE1, MSL2, AC000367.1, PIKFYVE, CTDSPL2, TMEM33, FBXL4, CHD9, ZBED6, PPM1A, MGA, RB1CC1, DDX6, MSH3, COP1, ARFGEF1, RBM27, ZNF141,
PGGT1B, GGNBP1, HLTF, EPM2AIP1, PPP4R2, ATF2, NUFIP2, APPBP2, POT1, ANKRD12, IFT70B, HIPK3, ZNF436, SLC30A7, UBE4A, CEP97, ZNF813, SETMAR, BICC1, KIAA0825, ZNF573, PPP6R3, ZBTB44, AHCTF1, ZNF776,
AHNAK, ADGB, GLIPR1L1, VMA21, ZNF624, MARCHF7, CMTM6, TTN, TET1, VAPA, ZNF638, GID8, PIK3R4, BCLAF1, TRIP12, RANBP2, SPAST, HSPE1P26, ZDHHC20, ZBTB1, KMT2A, CCDC150P1, ZSCAN20, INO80D, ZBTB14,
STRN, TCF12, LCOR, ZXDB, KLHL8, NHLRC2, MIOS, ZNF780A, PHF20L1, ZFYVE9, KANSL1L, UBR1, NIPBL, ZNF441, ZNF518A, MIER3, ZBTB35, GPBP1, TRIM13, KLHL11, MFSD8, ZNF280C, ZNF644, HERC1, CPLANE1,
RMP64, ANKRD26, CAPRIN1, USP15, LCA5, TRMT5, TBC1D5, NUDT3, ZNF780B, NCOA2, CCDC171, PAN3, ANKRD36B, MOB1A, USP22, CLDN20, KRR1, NFATC3, FOXP1, RP11-113D6.10, GPC6, ZNF623, KIAA1586, SLC12A2, PIAS2
